# GO0061198 fungiform papilla formation

Organism: Mus musculus
Source: miEAA, miRWalk GO mature

microRNAs (6):
- mmu-miR-17-5p
- mmu-miR-200a-3p
- mmu-miR-324-3p
- mmu-miR-340-5p
- mmu-miR-425-5p
- mmu-miR-9-5p
